chemical compound accumulation: increased (farnesol)
Saccharomyces cerevisiae S288C, Saccharomyces Genome Database phenotype annotations

Parent terms: is a chemical compound accumulation: increased

Genes whose perturbation gives this phenotype (1):
- ERG9 (bifunctional farnesyl-diphosphate farnesyltransferase/squalene synthase): conditional, classical genetics, permissive temperature (26°C) PMID:18636253
